microRNA set: [methionine synthase] reductase activity (GO:0030586)
Species: Mus musculus
Database: miEAA, GO Annotations indirect mature

microRNAs (4):
mmu-miR-292a-5p mmu-miR-3087-3p mmu-miR-3470b mmu-miR-290a-5p
